tRNA (guanine-N7)-methylation
Schizosaccharomyces pombe, Gene Ontology annotations

The process whereby a guanine in a tRNA is methylated at the N7 position of guanine.

Identifier: GO:0106004
Parent terms: is a tRNA methylation; is a RNA (guanine-N7)-methylation
Aspect: biological process
Evidence codes: IEA electronic annotation; IMP mutant phenotype; ISO sequence orthology

Genes annotated directly (2):
- trm82 (tRNA (guanine-N7-)-methyltransferase subunit Trm82): involved in, ISO; IEA
- trm8 (tRNA (guanine-N7-)-methyltransferase catalytic subunit Trm8): involved in, IMP PMID:32841241; IEA
